Organism: Homo sapiens
Source: Enrichr library Rummagene signatures
Set type: gene sets mined from supplementary tables of open-access papers
Resource: https://rummagene.com/

Labelled up (219):
TMEM63C, KIR2DL4, WDR62, CKB, CDH11, HEG1, TSPAN9, MUC16, MXRA7, ATF3, OTOP2, LILRA3, SEMA3A, H1-4, IGFBP7, CCN2, ADGRE1, SATB2, TVP23C-CDRT4, ERFE, CERCAM, CDKN1A, CMKLR1, KIR3DL3, KIFC3,
CSPG4, SDR16C5, DDN, KIR3DL1, C1QA, LIF, TBC1D12, SETBP1, CMC1, EML6, COL3A1, PRSS23, CD70, MUC20, CTSL, BCL2L10, RAPH1, P2RX7, SYT17, COL8A1, H1-3, NCR1, NAALAD2, TMEM255A, PCDHGA10,
H1-5, ICAM4, LILRB2, KIR3DL2, ZBTB32, B4GALT6, KIR2DL3, MS4A7, E2F1, RHOC, RHOBTB2, NEURL1, SLC1A4, KNDC1, TVP23B, KANK1, KIR2DS4, KIR2DS2, BMP3, KIR2DL1, BNC2, EPS8, COL1A2, CDT1, NR4A1,
FSTL1, NFATC4, SERPINE1, LDHD, GPR153, PPP2R3B, CHST2, CYP2C19, LILRB1, UNC45B, TBC1D8, FGF2, CCL18, DDAH1, PCDHGB6, CCL3L3, PCDHGA7, CCL3, KIR2DL5B, CD69, TMEM144, ASAP3, F13A1, CDKN2A, HOXB7,
VSTM2B, OLFML2A, THBS2, COL1A1, LILRA4, TP73, CD83, ABLIM3, TSPOAP1, NINL, SLC47A2, CALD1, NRBP2, TUBB2A, MYO6, COCH, NR4A2, FCRL6, GK5, KIR2DL2, PTGDS, THBS1, LILRA6, TRPC3, ARVCF,
DDO, SPRED1, ADAMDEC1, GFOD1, LIPA, FFAR1, B3GAT1, CCN1, WASF1, NUPR1, GUCY1B1, LY6G5C, ZNF703, SLC47A1, MS4A4E, JUP, FAM169A, NUDT8, KCTD3, ARHGEF12, ZFYVE28, SBDS, MSR1, CTSV, CYP2C18,
KCP, RRAS, FOXD1, MS4A4A, KIR2DS3, RASGEF1A, ZG16B, KIR3DS1, PDE2A, KIR2DP1, HMGB3, SORBS2, ARHGAP8, TRIO, OSBPL5, LILRA2, PDGFD, TVP23C, TSHZ2, FEZ1, CCL3L1, AREG, TMEM198, KCNH8, C1QB,
MFAP5, SLC12A5, SH3RF1, KEL, C1S, PCDHGA1, CYP2C9, CXCL12, PRSS57, BLK, MTSS1, KIR2DL5A, ERBB2, FN1, CH25H, PLA1A, CEP78, LILRB5, PDGFC, PENK, C4BPA, PCDHGA6, MMP2, C1QC, CACNA1I,
WNT5A, RND3, FST, CABP4, MLC1, PRRX2, LILRA1, PCDHGA11, PRRX1, PIF1, KIR2DS1, PDGFRB, HAMP, RPH3A, KIR3DP1, GARIN4, ARHGEF28, KIR2DS5, TRMT9B

Set: PMC10171460-Table 6.xlsx-Disease Vs Health Up DEG-Symbol
Study: PMC10171460
